Gene set: UDP-glycosyltransferase activity (GO:0008194)
Species: Danio rerio
Database: FishEnrichr library GO Molecular Function 2018
Set type: genes annotated to a Gene Ontology molecular function

Genes (63):
b3glcta, ugt1ab, b3gnt2a, ugt5d1, ugt2a5, ugt5a1, ugt5a5, LOC100333524, b3galt2, mgat1a, b3gnt5a, ugt5c1, si:dkey-160o24, ugt1b1, large1, b3gnt2b, ugt5f1, ugt1b2, ugt5a4, ugt5b2, large2, b3gnt7, ugt5g2, mfng, b3gnt5b,
si:ch73-195i19, LOC100537407, has2, ugt2b6, b3galt1b, ugt5c2, b3galt11, has3, pomgnt2, ugt5e1, ugt5g1, gxylt1b, b3gnt3.4, ugt5c3, ugt2b3, b3galt4, poglut1, b3galnt2, ugt1b7, b4gat1, b3glctb, si:dkey-175m17, ugt2a4, has1, b3galt10.1,
ugt1b4, b3gnt7l, b3gnt2l, ugt1a4, ugt1a7, ugt1a1, mgat1b, lfng, rfng, b3gnt9, b3galt6, b3galt1a, ugt8
